# Cul3-RING ubiquitin ligase complex

Organism: Candida albicans SC5314
Source: Gene Ontology annotations
Aspect: cellular component
Evidence codes: IBA biological aspect of ancestor

A ubiquitin ligase complex in which a cullin from the Cul3 subfamily and a RING domain protein form the catalytic core; substrate specificity is conferred by a BTB-domain-containing protein.

Genes annotated directly (1):
- CAALFM_CR00370WA (cullin): part of, IBA

Identifier: GO:0031463
Synonyms: BC3B complex; BCR3 complex; CDL3 complex; CRL3 complex; cullin-RING ligase 3
Parent terms: is a cullin-RING ubiquitin ligase complex
